Oxybuprocaine Action Pathway
Rattus norvegicus, SMPDB, Enrichment Map gene sets

Identifier: SMP0000400
Note: members projected from human orthologs

Genes (27):
Adra1a Atp1a1 Atp1a2 Atp1a3 Atp1a4 Atp1b1 Atp1b2 Atp1b3 Cacna1a Cacna2d2 Cacnb1 Chrna4 Chrnb2 Drd1 Fxyd2 Grin1 Grin2a Htr1a Kcnd2 Oprm1 Pcsk2 Pomc Scn10a Scn1b Slc6a2
Slc6a3 Slc6a4
